GO term: RQC complex
Species: Dictyostelium discoideum
Database: Gene Ontology annotations
Description: A multiprotein complex that forms a stable complex with large ribosomal subunits (60S in eukaryotes and 50S in prokaryotes) containing stalled polypeptides and triggers their degradation (ribosomal quality control). In budding yeast, this complex includes Cdc48p, Rkr1p, Tae2p, Rqc1p, Npl4p and Ufd1p proteins.
Identifier: GO:1990112
Synonyms: ribosome quality control complex; ribosome-bound quality control complex
Parent terms: is a protein-containing complex
Aspect: cellular component
Evidence codes: IBA biological aspect of ancestor; IEA electronic annotation

Genes annotated directly (3):
- DDB_G0289583 (DUF814 family protein): part of, IBA
- rnf160 (RING zinc finger-containing protein): part of, IEA; IBA
- tcf25 (Nulp1-type basic helix-loop-helix domain-containing protein): part of, IBA
